Organism: Homo sapiens
Source: Human Protein Atlas

Genes (289):
ABI3, ABRACL, ACAA2, ACP2, ADA2, ADAP2, ADGRE1, ADGRG6, ADI1, ADPRH, AIF1, AIFM3, AKIRIN2, AOAH, APOC1, APOE, ARF3, ARL6IP5, ASAH1, ATG7, ATP6AP1, ATP6V0C, ATP6V1A, ATP6V1H, BLOC1S2,
BLVRA, BLVRB, C1QA, C1QB, C1QC, C2, CABP4, CALHM6, CAPZA2, CAT, CCL18, CCL24, CCR1, CD14, CD163, CD163L1, CD300A, CD300C, CD33, CD4, CD5L, CD63, CD68, CD82, CD86,
CDCP1, CDS1, CFP, CHST13, CLIC2, CMKLR1, CNDP2, COMMD9, COQ2, CORO1B, CPT2, CPVL, CREG1, CRYL1, CSF1R, CST3, CTSB, CTSC, CTSD, CTSL, CTSS, CXCL16, CYP2S1, DAGLA, DAPK1,
DCLRE1B, DOLK, EBI3, ENPP2, EPB41L3, EPHX3, ETV5, F2RL1, FABP5, FAM174B, FBP1, FCGR3A, FGL2, FMNL2, FOLR2, FOXRED2, FRMD4A, FTL, FUCA1, FUCA2, GAA, GAS2L3, GBA1, GCLC, GCNT1,
GFRA2, GGTA1, GIMAP1, GIMAP4, GLB1, GLUL, GNA15, GNGT2, GNPDA1, GNS, GPR137B, GPR34, GPX1, GRN, GSR, HMOX1, HPS6, HRH1, IDH1, IFI30, IFNGR1, IGSF21, IGSF6, IL18, KCNC3,
KCNJ10, KCNK13, KCNMA1, KCNQ1, LAMP1, LAPTM5, LCP2, LEO1, LGALS9, LGMN, LILRA1, LIPA, LRRC25, LST1, MAF, MAFB, MAN2B1, MAP1LC3C, MARCO, MCOLN1, ME1, ME2, MERTK, MFSD1, MPEG1,
MRO, MS4A4A, MS4A6A, MS4A7, MSR1, MVB12B, NAAA, NAT8B, NCEH1, NCOA4, NDST3, NOTCH3, NPC2, NPL, NUBP1, OAZ2, OLFML2B, OSBPL11, OSTF1, OTOA, OTULINL, P2RY1, P2RY12, PAOX, PCCA,
PDE6G, PDGFC, PEPD, PGBD5, PID1, PIK3AP1, PKD2L1, PLA2G15, PLA2G7, PLD3, PNPLA3, PPT1, PRCP, PRDX1, PSAP, PTCRA, QNG1, RAB10, RAB20, RAB39A, RAB42, RAB5C, RAB7A, RAP2B, RGL1,
RHOA, RNASET2, RNF130, RNF141, RTCB, RTN2, S100B, SAMHD1, SASH1, SCAMP2, SCCPDH, SCD, SCIMP, SCN1B, SDC3, SDHB, SDHC, SECTM1, SELENOP, SGPL1, SHMT1, SHTN1, SIGLEC16, SIGLEC7, SIGLEC8,
SLAMF8, SLC15A3, SLC16A10, SLC1A3, SLC25A5, SLC29A1, SLC29A3, SLC2A8, SLC31A1, SLC31A2, SLC37A2, SLC40A1, SLC46A1, SLC49A4, SLC7A8, SLC8A1, SLC9A9, SLCO2B1, SMCO4, SMG8, SMPDL3A, SNX18, SNX2, SNX30, SNX6,
SPIC, SPSB4, SRC, STAC3, SUCNR1, SULT4A1, SUSD1, TAX1BP1, TBC1D30, TBXAS1, TCF7L2, TCHH, TGFA, TGFBI, TIMD4, TIPE2, TM6SF1, TM9SF2, TMBIM6, TMEM102, TMEM106A, TMEM150B, TMEM37, TMEM63C, TMEM86A,
TNFRSF21, TPP1, TRIM14, TRIM6, TRPV4, TSPAN13, TTYH3, TYROBP, UCP2, VAMP8, VCAM1, VMO1, VPS18, ZNF385A

Gene class: Spleen - Macrophages (cell type enriched in tissue)
